Foxo1
Mus musculus, miEAA, TransmiR Transcription factors precursor

microRNAs (19):
- mmu-mir-101c
- mmu-mir-26a-2
- mmu-mir-3064
- mmu-mir-3077
- mmu-mir-3084-2
- mmu-mir-546
- mmu-mir-6236
- mmu-mir-664
- mmu-mir-693
- mmu-mir-6973a
- mmu-mir-7015
- mmu-mir-7019
- mmu-mir-7030
- mmu-mir-7068
- mmu-mir-707
- mmu-mir-7087
- mmu-mir-719
- mmu-mir-7670
- mmu-mir-8101
